Rbm20
Homo sapiens, miEAA, NPInter precursor

microRNAs (27):
hsa-mir-107, hsa-mir-122, hsa-mir-1256, hsa-mir-1296, hsa-mir-1301, hsa-mir-148a, hsa-mir-148b, hsa-mir-181c, hsa-mir-196a-2, hsa-mir-203a, hsa-mir-210, hsa-mir-216b, hsa-mir-222, hsa-mir-29c, hsa-mir-3134, hsa-mir-32, hsa-mir-320a, hsa-mir-4449, hsa-mir-451a, hsa-mir-4521, hsa-mir-484, hsa-mir-5047, hsa-mir-548ac, hsa-mir-548n, hsa-mir-598,
hsa-mir-935, hsa-mir-98
